Pharyngeal mesoderm cell, Mesoderm
Mus musculus, CellMarker 2.0

Cell Ontology: CL:0000222
Papers: Hedgehog–FGF signaling axis patterns anterior mesoderm during gastrulation. Proceedings of the National Academy of Sciences of the United States of America 2020 (PMID 32561646)
Tissue: Mesoderm
Condition: normal

Marker genes (3):
- Col2a1 (collagen, type II, alpha 1): experiment (PMID 32561646)
- Six1 (sine oculis-related homeobox 1): experiment (PMID 32561646)
- Sox9 (SRY (sex determining region Y)-box 9): experiment (PMID 32561646)
